microRNA set: DEFB105B
Species: Homo sapiens
Database: miEAA, miRTarBase mature

microRNAs (41):
- hsa-miR-1237-3p
- hsa-miR-1248
- hsa-miR-1468-3p
- hsa-miR-3612
- hsa-miR-3613-3p
- hsa-miR-3672
- hsa-miR-371a-5p
- hsa-miR-371b-5p
- hsa-miR-372-5p
- hsa-miR-373-5p
- hsa-miR-383-3p
- hsa-miR-4252
- hsa-miR-4443
- hsa-miR-4486
- hsa-miR-4524b-3p
- hsa-miR-4649-5p
- hsa-miR-4729
- hsa-miR-4793-3p
- hsa-miR-4797-5p
- hsa-miR-508-5p
- hsa-miR-513c-5p
- hsa-miR-514b-5p
- hsa-miR-5586-3p
- hsa-miR-616-5p
- hsa-miR-650
- hsa-miR-6512-3p
- hsa-miR-6515-5p
- hsa-miR-661
- hsa-miR-6720-5p
- hsa-miR-6729-5p
- hsa-miR-6847-3p
- hsa-miR-6849-3p
- hsa-miR-6864-3p
- hsa-miR-6868-3p
- hsa-miR-759
- hsa-miR-766-3p
- hsa-miR-7703
- hsa-miR-7850-5p
- hsa-miR-7977
- hsa-miR-873-3p
- hsa-miR-939-3p
